GOBP_NEGATIVE_REGULATION_OF_NUCLEAR_TRANSCRIBED_MRNA_CATABOLIC_PROCESS_NONSENSE_MEDIATED_DECAY
Homo sapiens, MSigDB 2026.2.Hs, GO biological process

negative regulation of nuclear-transcribed mRNA catabolic process, nonsense-mediated decay

Exact source: GO:2000623

Members (10):
NBAS PABPC1 SYNCRIP DHX34 UPF3A A1CF UPF2 HNRNPAB APOBEC1 UPF1
